Relations of Homo sapiens RNA18S5 in curated interaction databases, through Pathway Commons

RNA18S5 interacts with HDGF (BioGRID) [PMID 21907836]; HNRNPK (BioGRID) [PMID 22457825]; RAE1 (BioGRID) [PMID 15851029]; SNORA1 (IntAct) [PMID 27184079]; SNORA13 (IntAct) [PMID 27184079]; SNORA3B (IntAct) [PMID 27184079]; SNORA40 (IntAct) [PMID 27184079]; SNORA57 (IntAct) [PMID 27184079]; SNORA6 (IntAct) [PMID 27184079]; SNORA73A (IntAct) [PMID 27184079]; SNORA73B (IntAct) [PMID 27184079]; SNORD110 (IntAct) [PMID 27184079]; SNORD119 (IntAct) [PMID 27184079]; SNORD13 (IntAct) [PMID 27184079]; SNORD14A (IntAct) [PMID 27184079]; SNORD14B (IntAct) [PMID 27184079]; SNORD15B (IntAct) [PMID 27184079]; SNORD16 (IntAct) [PMID 27184079]; SNORD17 (IntAct) [PMID 27184079]; SNORD20 (IntAct) [PMID 27184079]; SNORD21 (IntAct) [PMID 27184079]; SNORD25 (IntAct) [PMID 27184079]; SNORD27 (IntAct) [PMID 27184079]; SNORD28 (IntAct) [PMID 27184079]; SNORD33 (IntAct) [PMID 27184079].
RNA18S5 interacts with SNORD3A (IntAct) [PMID 27184079]; SNORD42B (IntAct) [PMID 27184079]; SNORD45A (IntAct) [PMID 27184079]; SNORD45B (IntAct) [PMID 27184079]; SNORD45C (IntAct) [PMID 27184079]; SNORD54 (IntAct) [PMID 27184079]; SNORD55 (IntAct) [PMID 27184079]; SNORD57 (IntAct) [PMID 27184079]; SNORD61 (IntAct) [PMID 27184079]; SNORD76 (IntAct) [PMID 27184079]; SNORD83A (IntAct) [PMID 27184079]; SNORD83B (IntAct) [PMID 27184079].
RNA18S5 is in a complex with FAU (IntAct) [PMID 14681455, 25901680, 30075139]; RACK1 (IntAct) [PMID 14681455, 25901680, 30075139]; RPS10 (IntAct) [PMID 14681455, 25901680, 30075139]; RPS11 (IntAct) [PMID 14681455, 25901680, 30075139]; RPS12 (IntAct) [PMID 14681455, 25901680, 30075139]; RPS13 (IntAct) [PMID 14681455, 25901680, 30075139]; RPS14 (IntAct) [PMID 14681455, 25901680, 30075139]; RPS15 (IntAct) [PMID 14681455, 25901680, 30075139]; RPS15A (IntAct) [PMID 14681455, 25901680, 30075139]; RPS16 (IntAct) [PMID 14681455, 25901680, 30075139]; RPS17 (IntAct) [PMID 14681455, 25901680, 30075139]; RPS18 (IntAct) [PMID 14681455, 25901680, 30075139]; RPS19 (IntAct) [PMID 14681455, 25901680, 30075139]; RPS2 (IntAct) [PMID 14681455, 25901680, 30075139]; RPS20 (IntAct) [PMID 14681455, 25901680, 30075139]; RPS21 (IntAct) [PMID 14681455, 25901680, 30075139]; RPS23 (IntAct) [PMID 14681455, 25901680, 30075139]; RPS24 (IntAct) [PMID 14681455, 25901680, 30075139]; RPS25 (IntAct) [PMID 14681455, 25901680, 30075139]; RPS26 (IntAct) [PMID 14681455, 25901680, 30075139]; RPS27A (IntAct) [PMID 14681455, 25901680, 30075139]; RPS28 (IntAct) [PMID 14681455, 25901680, 30075139]; RPS29 (IntAct) [PMID 14681455, 25901680, 30075139]; RPS3 (IntAct) [PMID 14681455, 25901680, 30075139]; RPS3A (IntAct) [PMID 14681455, 25901680, 30075139].
RNA18S5 is in a complex with RPS5 (IntAct) [PMID 14681455, 25901680, 30075139]; RPS6 (IntAct) [PMID 14681455, 25901680, 30075139]; RPS7 (IntAct) [PMID 14681455, 25901680, 30075139]; RPS8 (IntAct) [PMID 14681455, 25901680, 30075139]; RPS9 (IntAct) [PMID 14681455, 25901680, 30075139]; RPSA (IntAct) [PMID 14681455, 25901680, 30075139].